Organism: Homo sapiens
Source: Enrichr library Rummagene signatures
Set type: gene sets mined from supplementary tables of open-access papers
Resource: https://rummagene.com/

Labelled down (689):
ABAT, ABCD1, ABCD3, ACOT9, ACSL1, ACSS2, ACTC1, ACTG1, ADGRA3, ADGRG4, AFF2, AGBL4, AIFM1, AKAP6, AKR1C1, AKR1C2, AKR1C3, AKR1C4, ALDH2, ALG13, ALS2CL, AMER1, AMIGO1, AMOT, AMT,
ANO6, ANTXR2, AP1S2, APEX2, APOL1, APOL2, APOO, APOOL, ARAF, ARAP1, ARHGAP4, ARHGEF6, ARHGEF9, ARMCX2, ARMCX3, ARMCX4, ARMCX5, ARMCX5-GPRASP2, ARMCX6, ARRDC4, ASCC3, ASS1, ATG4A, ATOSA, ATP11C,
ATP1A1, ATP1B1, ATP2B3, ATP6AP1, ATP6AP2, ATP7A, ATP8B3, ATP9B, ATRNL1, ATRX, B3GALNT1, B4GALT2, BEND7, BEX1, BEX2, BEX3, BEX4, BIRC8, BLOC1S6, BRCC3, BTBD17, BUB3, C1GALT1C1, C1QL3, CA5B,
CACHD1, CADM1, CALB1, CALB2, CALCA, CALHM5, CAMKV, CASK, CBR1, CBX2, CBX8, CCDC120, CCDC160, CCDC22, CCDC3, CCDC85A, CCDC88B, CCNQ, CD99L2, CDC25B, CDC42BPA, CDH20, CDHR3, CDK16, CDKL5,
CHGA, CHIC1, CHM, CHODL, CHRDL1, CHST1, CHSY3, CILK1, CITED1, CLCN4, CLCN5, CLU, CMBL, CMC4, CNKSR2, COL22A1, COX7B, CPNE2, CPNE5, CPNE8, CPT1A, CPZ, CRB2, CSTF2, CTNNA2,
CTPS2, CX3CL1, CYP7B1, CYTL1, DACH2, DCAF12L1, DCAF12L2, DCX, DDC, DDIT4, DDX3X, DENND11, DERL1, DGKK, DHRS4, DHRS4L1, DHRS4L2, DHX40, DIAPH2, DIS3L, DKC1, DLG3, DMRTC1, DMRTC1B, DMXL1,
DNAH10, DNAJB6, DNAJC3, DNASE1L1, DOCK11, DRC11, DRP2, DYNLT3, DYRK4, EBP, EDA, EFCAB3, EFL1, EFNB1, EGFL6, EGFLAM, EHHADH, EIF1AX, EIF1AY, EIF2AK4, EIF2S3, EIF2S3B, EIF4E3, ELK1, ELOVL2,
EMD, ENOX2, ENTREP1, EOLA1, EOLA2, ERICH3, EXOC4, EXOC6, EYA1, F2R, F8, FABP6, FABP7, FAM120C, FAM13B, FAM156A, FAM156B, FAM199X, FAM20A, FAM241A, FAM3A, FAM50A, FBXO17, FGD1, FGD3,
FGF13, FIBCD1, FKBP5, FLNA, FMO5, FMR1, FOCAD, FRK, FRMPD1, FRMPD3, FRMPD4, FSTL4, FTSJ1, FUNDC1, FUNDC2, G0S2, G6PD, GAB1, GABRA3, GALNT2, GAS7, GCLM, GDI1, GEMIN8, GLI1,
GLP1R, GLRA2, GNL3L, GNPNAT1, GPC5, GPKOW, GPM6B, GPR149, GPR173, GPRASP1, GPRASP2, GRIA3, GRIPAP1, GSTM2, GTF3A, H6PD, HCCS, HDAC6, HDAC8, HDX, HEPH, HMGB3, HNRNPH2, HOPX, HOXB6,
HPCAL4, HPRT1, HPS1, HSP90B1, HSP90B2P, HTATSF1, HTR2C, HTR3A, HUWE1, IDH3G, IDS, IGBP1, IGBP1C, IGSF1, IKBKG, IL12A, IL13RA1, IL17D, INSIG1, IQSEC2, ITGB1, JADE3, JMJD6, KANTR, KCND1,
KCNH4, KCNJ12, KCNJ18, KCNMB2, KCNN3, KDELR1, KDM3B, KDM5C, KIAA0319, KIAA1328, KIF14, KLF10, KLF8, KLHDC8A, KLHL13, KLHL15, KLHL4, KLHL5, KMT2C, L1CAM, LAMP2, LANCL3, LAPTM4A, LAS1L, LGI4,
LGR4, LIFR, LIMD1, LIMS2, LPCAT1, LRBA, LRCH2, LRRC37A, LRRC37A2, LRRC37A3, LRRC37B, LRRC55, LYPLA1, MAGED1, MAGED2, MAGEL2, MAGIX, MAP3K13, MAP7D2, MAPKAP1, MAVS, MBTPS2, MCTP1, MCTS1, MDGA1,
ME1, MECP2, MED14, MEI4, MID1, MID1IP1, MID2, MIMS2, MMRN2, MMS22L, MORC4, MORF4L2, MOSPD1, MOSPD2, MPP1, MRPS6, MSN, MTHFD2L, MTMR1, MYO5B, NAA10, NACC2, NADK2, NBDY, NDUFA1,
NEDD4, NENF, NEUROD4, NGFR, NHS, NHSL2, NIPA1, NIPAL2, NIPSNAP3A, NIPSNAP3B, NKAP, NLGN3, NLGN4X, NLGN4Y, NLRX1, NMNAT3, NNAT, NONO, NSDHL, NUDT10, NUDT11, OCRL, OFD1, OGA, OGT,
OPHN1, OR2L13, OR2M2, OR2M3, OR2M5, OR2M7, OR4F17, OR4F4, OR4F5, OTUD5, PABIR2, PABPC1L2B, PABPC5, PAK3, PAX7, PCDH19, PCDHA10, PCDHA2, PCDHB15, PCDHB3, PCDHGA1, PCDHGA11, PCDHGA2, PCDHGB4, PCDHGB5,
PCSK1N, PCYT1B, PDCD4, PDHA1, PDIA4, PDK3, PDZD4, PEAK1, PEG3, PELO, PGK1, PGM1, PGRMC1, PHF6, PHKA1, PHLPP1, PIGN, PIK3R3, PIM2, PINK1, PIR, PJA1, PKIB, PLCB2, PLOD1,
PLXNA3, PLXNB3, PLXNC1, PNCK, PNMA3, PNMA5, POGLUT3, PORCN, POU2F1, POU2F2, PPM1E, PPP1R1A, PPP1R3F, PPP2R3A, PRAF2, PRDX1, PRDX4, PRKACB, PRRG3, PSMD10, PTCHD1, PTER, PTGFR, PTGS2, PTPRZ1,
PWWP3B, QPCT, RAB33A, RAB39B, RAB3B, RAB40A, RAB40AL, RAB40B, RAB9B, RADX, RAI14, RAI2, RALGAPA2, RAP2C, RASEF, RASSF3, RASSF4, RBBP7, RBM24, RBM3, RBM41, RBMX, RBMX2, RBP4, RCBTB1,
REPS2, RESF1, RET, RGS2, RGS6, RGS8, RHEB, RHOA, RILPL1, RLIM, RNASEL, RNF112, RNF128, RNF145, RNF182, RP2, RPGR, RPL39, RPS24, RPS4X, RPS6KA3, RPS6KA6, RRAGB, RTL5, RTL9,
RXRA, RYR1, S100A13, S100A4, SAP30L, SATL1, SCARA3, SCML2, SCOC, SCUBE3, SDCBP, SDSL, SEC14L2, SELENON, SEMA3E, SEPTIN6, SFT2D2, SH3BGRL, SH3KBP1, SHISAL1, SHROOM2, SIX1, SIX4, SLC10A3, SLC12A2,
SLC16A14, SLC16A2, SLC17A7, SLC1A6, SLC25A14, SLC25A43, SLC25A5, SLC25A53, SLC35A2, SLC35F5, SLC5A3, SLC6A7, SLC6A8, SLC7A14, SLC7A3, SLC7A4, SLC9A6, SLC9A7, SLCO1A2, SLITRK3, SLITRK4, SMARCA1, SMIM10, SMIM10L1, SMIM10L2A,
SMIM10L2B, SMO, SMS, SNX12, SNX7, SOX13, SPATA13, SPINK5, SPON1, SPRY3, SSTR2, STAG1, STAG2, STAT6, STEEP1, STIM1, STK26, STRA6, SYAP1, SYN1, SYNPO2, SYP, SYT9, SYTL5, TAB3,
TACR1, TAF9B, TAFAZZIN, TBC1D1, TBC1D25, TBC1D5, TBC1D8B, TCEAL1, TCEAL3, TCEAL5, TCEAL8, TCEAL9, TCEANC, TCP10L, TENM1, TFE3, THOC2, TIMM17B, TMEFF2, TMEM121, TMEM125, TMEM163, TMEM164, TMEM167A, TMEM185A,
TMEM255A, TMEM275, TMEM35A, TMEM47, TMEM63B, TMEM64, TMLHE, TMSB15A, TMSB4X, TOX2, TP53INP1, TRAPPC2, TRIM21, TRIM27, TRIM61, TRMT2B, TRO, TRPV2, TSC22D3, TSGA10IP, TSPAN14, TSPAN33, TSPAN7, TSPYL2, TSR2,
TXLNG, TXNIP, UBA1, UBE2A, UBE2Q2, UBE2T, UBE3C, UBL4A, UNKL, UPF3B, UPRT, USP11, USP46, USP9X, UTP14A, UTP14C, UXT, VAMP7, VANGL1, VSIG4, WDR13, WDR44, WDR45, WDR72, WDTC1,
WFDC1, WFS1, WNK3, XCL1, XCL2, XDH, XIAP, XK, XPOT, YIPF6, ZBTB33, ZC3H12B, ZC4H2, ZCCHC12, ZCCHC18, ZDHHC15, ZDHHC2, ZDHHC9, ZFHX3, ZFP82, ZIC3, ZMAT1, ZMPSTE24, ZMYM3, ZNF185,
ZNF280C, ZNF398, ZNF467, ZNF471, ZNF486, ZNF506, ZNF667, ZNF679, ZNF710, ZNF711, ZNF722, ZNF735, ZNF839, ZNRF2

Gene set: PMC9574418-mmc6.xlsx-d28 K01 Vs WT down-ENSEMBL Id
Study: PMC9574418
